GO term: malate-aspartate shuttle
Species: Caenorhabditis elegans
Database: Gene Ontology annotations
Description: The process of transferring reducing equivalents from NADH in the cytosol to the mitochondria via malate. Cytosolic aspartate aminotransferase converts aspartate to oxaloacetate, and cytosolic malate dehydrogenase uses NADH to convert oxaloacetate to malate in the cytosol; the malate-alpha-ketoglutarate carrier then transports the malate into the mitochondria where mitochondrial malate dehydrogenase uses NAD to convert malate back to oxaloacetate; the electrons on the reduced NADH are then available for use in the electron transport chain; mitochondrial aspartate aminotransferase converts oxaloacetate to aspartate, and the glutamate-aspartate carrier transports the aspartate back to the cytosol to complete the cycle.
Identifier: GO:0043490
Synonyms: malate aspartate shuttle; malate/aspartate shuttle; malate:aspartate shuttle
Parent terms: is a NAD+ metabolic process
Aspect: biological process
Evidence codes: IBA biological aspect of ancestor

Genes annotated directly: involved in, IBA (4):
slc-25A18.1, K02F3.2, mdh-1, slc-25A18.2
